Set: RAP1GDS1
Species: Homo sapiens
Database: Enrichr library BioPlex 2017
Study: GDS1
Set type: proteins that physically interact with the named protein or belong to its complex
Resource: http://bioplex.hms.harvard.edu/

Genes (31):
- APBB2 (amyloid beta precursor protein binding family B member 2)
- ARL4C (ARF like GTPase 4C)
- BAIAP2 (BAR/IMD domain containing adaptor protein 2)
- DIRAS1 (DIRAS family GTPase 1)
- DIRAS2 (DIRAS family GTPase 2)
- DNAL1 (dynein axonemal light chain 1)
- HSPB9 (heat shock protein family B (small) member 9)
- IL13RA1 (interleukin 13 receptor subunit alpha 1)
- IRGC (immunity related GTPase cinema)
- NKIRAS2 (NFKB inhibitor interacting Ras like 2)
- NT5C (5', 3'-nucleotidase, cytosolic)
- PLEKHB1 (pleckstrin homology domain containing B1)
- PRDM10 (PR/SET domain 10)
- RAB15 (RAB15, member RAS oncogene family)
- RAB34 (RAB34, member RAS oncogene family)
- RABL3 (RAB, member of RAS oncogene family like 3)
- RAC1 (Rac family small GTPase 1)
- RAC2 (Rac family small GTPase 2)
- RAC3 (Rac family small GTPase 3)
- RAP1A (RAP1A, member of RAS oncogene family)
- RAP1B (RAP1B, member of RAS oncogene family)
- RAP2C (RAP2C, member of RAS oncogene family)
- RASL10A (RAS like family 10 member A)
- RBM42 (RNA binding motif protein 42)
- RHOA (ras homolog family member A)
- RHOC (ras homolog family member C)
- RHOF (ras homolog family member F, filopodia associated)
- SEPTIN6 (septin 6)
- TSC22D4 (TSC22 domain family member 4)
- UBTF (upstream binding transcription factor)
- VASH1 (vasohibin 1)
